GO term: 1-phosphatidylinositol-4-phosphate 3-kinase activity
Species: Dictyostelium discoideum
Database: Gene Ontology annotations
Description: Catalysis of the reaction: a 1-phosphatidyl-1D-myo-inositol 4-phosphate + ATP = a 1-phosphatidyl-1D-myo-inositol 3,4-bisphosphate + ADP + H+.
Identifier: GO:0035005
Synonyms: phosphatidylinositol-4-phosphate 3-kinase activity
Parent terms: is a phosphatidylinositol kinase activity
Aspect: molecular function
Evidence codes: IBA biological aspect of ancestor

Genes annotated directly: enables, IBA (6):
- pikA (phosphatidylinositol-4,5-diphosphate 3-kinase)
- pikB (phosphatidylinositol-4,5-diphosphate 3-kinase)
- pikC (phosphatidylinositol-4,5-diphosphate 3-kinase)
- pikF (phosphatidylinositol 3-kinase)
- pikG (phosphatidylinositol 3-kinase)
- pikH (Phosphatidylinositol 3-kinase)
